Organism: Homo sapiens
Source: ChEA3 tissue library, breast
Content: genes co-expressed with the factor in samples of this tissue

Co-expressed genes (300):
IGKV3-31, CDY7P, USP9YP13, FAM90A3, RPS24P1, RP11-557F20.2, ASNSP4, ZNF736P10Y, MTND2P30, RP11-393K19.1, AC005237.2, CTD-2207L17.1, RP11-124G5.2, RP11-667M19.9, CASP12, TOMM22P4, B3GAT3P1, CTC-490E21.12, ENPP7P7, RP11-1H15.1, RP11-289I10.2, RPL7P30, RAD1P2, GABARAPL3, RP11-346C16.2,
RP11-621H8.1, LYZL2, RP11-1415C14.4, RPL29P33, PNLIPRP2, AC079834.1, RP1-102E24.9, TXNDC2, RP11-497H16.8, ATP5PBP5, CH17-264B6.3, NPIPA2, RP11-1099M24.7, RP11-321E2.6, RP11-576N17.3, OR4K15, RP11-517P14.7, RP11-644F5.15, AC079922.2, RP11-553K23.2, SLC68A2P, KBTBD11-OT1, RP11-244J10.1, AC005534.6, SPDYE18,
ENPP7P6, AC004076.9, TXNP5, TRAV23DV6, QRSL1P1, RP4-614O4.11, USP12PX, RP11-403I13.9, RP11-137N23.1, OR2A3P, KIF2B, KYNUP1, RP11-30K9.1, RPS4XP8, CTB-54O9.9, RBMX2P2, RP11-1109M24.15, RP11-274J15.2, ADAM5, CTB-179I1.2, RPL12P2, AC002310.13, AC104634.3, RPL23AP18, CTC-455F18.3,
AK3P3, AP000797.2, RP11-162O14.1, RP11-162O14.2, TRAV19, RPL7P59, RP11-344P13.3, VPS35P1, C9orf50, ADAM1A, TAS2R10, RP11-82H13.2, RP11-119F7.3, RPL35P3, GRK6P1, PPFIA2, RP11-342F17.1, RAB43P1, SPATA25, RP11-1396O13.13, RP11-20I23.1, U82695.9, RP11-545A16.3, MC5R, SPINK2,
INPP5J, RP5-937E21.8, CYP2B7P, AC097523.3, RP11-360D2.2, RP11-298A10.2, AC093106.6, BP-2171C21.6, OR6L2P, RP13-258O15.1, LRRC39, RPS27P29, FDX1P1, CGB5, KLF3P1, ARMC2, MTND4P23, PRAC1, RP1-131F15.2, PLCZ1, FADS2B, SNRPGP9, TUBAL3, RP11-329A14.1, TEX13D,
AC005019.2, ARL6, GPRC5D, TPM3P7, ACTBP9, RPSAP26, SGIP1, HSD17B14, SLC30A8, C11orf16, AL590762.6, PVRIG2P, FGF23, EIF4A2P4, RP11-510M2.7, AC005517.3, XX-FW81066F1.2, CCDC110, OR5G5P, NBPF25P, AC114755.7, SPATA31E3P, RPL9P31, RP11-547L9.1, CLVS1,
RP11-589M4.4, RIMS1, RPL17P25, RP11-1305N21.3, RP3-437C15.1, SEC14L1P1, AC087163.2, RP11-7G12.1, KRT17P7, RPS4XP16, RP11-475I24.9, PPP1R3F, PIK3C2G, HIGD2B, KRT38, RPL21P23, RP11-532L16.1, FAM32BP, OCSTAMP, PHB1P4, GALNT6, HDAC1P1, RPS24P16, RP11-416L21.1, CTC-471F3.5,
PGRMC2, RP11-172C16.4, MKRN5P, SHLD2P1, RP11-422P24.9, MTCYBP1, RP11-539D10.2, RP9P, PRY, CYP4F36P, DECR2, RP11-234P3.2, AC023128.2, RP1-138A5.2, RPL17P41, AC104073.1, RPL34P26, CH17-431G21.1, COX6CP7, USP9YP25, RP11-953B20.2, SEZ6L, AC110615.1, RPS18P12, RPL31P61,
RPS15AP16, CTPS2, PRRG3, RP11-51L5.5, MCRIP2P1, MPC2, RPSAP5, ANKAR, AC092384.1, ARHGAP8, KB-1205A7.1, RP11-371E8.4, RP11-151F5.2, ADH5P3, RPS23P2, SLC5A2, RP11-15E18.5, RP11-1094M14.8, PIWIL3, RP11-87C12.2, RP11-274B21.13, GATA3, RPL4P6, MYO18B, RP11-102M11.1,
RPL7P33, HCN3, RP5-1009N12.1, HSD17B7P2, BEND3P1, OR2M4, NOX4, FAM185BP, AC125238.2, SCUBE3, SINHCAFP3, BTF3P6, RP11-271K11.5, RBPJ, OR2A42, RP11-577H5.5, RP11-576C2.1, CTD-2124B8.2, PCDHGB2, TGIF2LX, AC016142.1, AC104981.1, AL133335.1, RP11-758N13.3, AGAP13P,
CLRN3, BANF1P4, RP11-578F21.10, RP11-77O7.1, C8orf44, OR2A1, RP11-5A19.5, EEF1DP6, ASB13, RP11-459A10.1, RPL21P13, RPL37P6, RP11-466P24.5, ACTG1P3, ZNF174, PSG2, SPAG8, RP4-612C19.1, RP11-283C24.2, RPS26P8, XXBAC-BCX105D18.9, AL022397.1, FAM167B, MAOB, TNRC18P1,
SPDYE20P, RP11-311H10.7, RIMKLBP2, SUMO2P16, CH17-258A22.4, RP5-1061H20.3, ACER3, SIRAL2, THAP8, CCDC34, PPIAL4G, RPL26P19, IDSP1, AGKP1, AASDH, DDX53, RP11-11C20.1, RP4-591B8.2, HSPE1P16, AC004945.1, NRF1, RP11-432M8.12, ZPR1, SPDYE8, RPL12P42

Transcription factor: TGIF2LY (TGFB induced factor homeobox 2 like Y-linked)
